Disease: Baraitser-Winter syndrome 2
Species: Rattus norvegicus
Database: Alliance of Genome Resources disease annotations
Description: A Baraitser-Winter syndrome that has material basis in heterozygous mutation in the ACTG1 gene on chromosome 17q25.
Identifier: DOID:0081113
Synonyms: BRWS2
Parent terms: is a autosomal dominant disease; is a Baraitser-Winter syndrome
Evidence codes: IEA electronic annotation

Associated genes (2):
- Actg1 (actin, gamma 1): implicated via orthology, IEA based on ACTG1 (Hsa)
- Actg1l1 (actin, gamma 1 like 1): implicated via orthology, IEA based on ACTG1 (Hsa)
